Disease: isolated microphthalmia 8
Species: Homo sapiens
Database: Rat Genome Database disease ontology annotations
Description: An isolated microphthalmia characterized by bilateral severe microphthalmia autosomal recessive inheritance of that has material basis in homozygous mutation in the ALDH1A3 gene on chromosome 15q26.
Identifier: DOID:0060841
Synonyms: ALDH1A3-related condition; MCOP8
Parent terms: is a autosomal recessive disease; is a isolated microphthalmia
Evidence codes: IAGP association of genotype and phenotype

Genes annotated directly (1):
- ALDH1A3 (aldehyde dehydrogenase 1 family member A3): IAGP from ClinVar; IAGP from OMIM; IAGP from ClinVar PMID:25741868; 1 more
